Gene set: ICAM1
Species: Homo sapiens
Database: Enrichr library BioPlex 2017
Set type: proteins that physically interact with the named protein or belong to its complex
Resource: http://bioplex.hms.harvard.edu/

Genes (33):
AP3S1, AREG, ARFGEF2, ARHGEF6, ARHGEF7, CCN5, CIDEA, CLIC4, DHTKD1, EDA2R, FOXF1, GIT1, GIT2, HEATR6, MZT2B, NAT1, NCS1, NT5C1A, NUDT13, OTULIN, PAK1, PAK2, PEX1, RTL8C, SGK3,
SIRAL1, TTC28, TUBA4A, TUBB4A, TUBB8, TWF1, WDFY3, ZNG1A
